Bone Marrow-granulocyte
Homo sapiens, Enrichr library Tabula Sapiens

Set type: marker genes of a cell type
Resource: https://tabula-sapiens-portal.ds.czbiohub.org/

Genes (100):
RPL41, EREG, RPL7A, TPT1, RPL18, HSP90AA1, RPS3A, VIM, RPL21, RPL19, ACTG1, FTL, S100A9, RPS20, RPLP0, GAPDH, RPS25, RPL28, SRGN, RPS21, RPL12, FAU, MPO, RPL13A, RPS7,
TMSB4X, RPL38, AZU1, RPS2, RPL30, RPL11, RPS9, MT-CO3, RPL23A, RPS23, FOS, RPSA, RPS29, LYZ, TMSB10, B2M, RPL32, RPS27, RPL7, RPLP1, RPL27, PABPC1, MT-ND3, RPS3, RPS13,
EEF1A1, RPLP2, RPL3, OAZ1, RPS14, RPL35, RPL26, MT-ND1, HMGB1, RPL15, RPS6, H4C3, PTMA, RPS24, MT-ATP6, RPS16, UBA52, RPS19, RPL36, RPL34, RPL35A, PRTN3, RPL9, RPS28, RPS4X,
HNRNPA2B1, RPL39, RPL29, S100A8, MT-ND4, RPL37, RPL5, RPS27A, RPL6, RPS11, MT-CO1, MT-ND2, RPL8, RPL37A, MT-CYB, ELANE, MT-CO2, RPL18A, RPL27A, RPS15, PFN1, RPS8, RPS15A, MT-ND5, RPS18
